rachitic rosary
Mus musculus, Mouse Genome Informatics, Mammalian Phenotype annotations of single-gene genotypes

abnormal expansion of the anterior rib ends at the costochondral junctions; most frequently seen in rickets as nodularity (prominent bony knobs) at the costochondral junctions

Identifier: MP:0030884
Synonyms: beaded ribs; beading of the ribs; rib beading
Parent terms: is a abnormal costochondral joint morphology

Genes whose perturbation gives this phenotype (4):
- Sik3 (SIK family kinase 3): Sik3<tm1Htake>/Sik3<tm1Htake> PMID:22318228
- Gulo (gulonolactone (L-) oxidase): Gulo<tm1Mae>/Gulo<tm1Mae> PMID:20410296
- Rgn (regucalcin): Rgn<tm1Aish>/Y PMID:16585534
- Dmp1 (dentin matrix protein 1): Dmp1<tm1Mis>/Dmp1<tm1Mis> PMID:17033621
